Organism: Rattus norvegicus
Source: Rat Genome Database disease ontology annotations
Evidence codes: ISO sequence orthology

Genes annotated directly (1):
- Sh3tc2 (SH3 domain and tetratricopeptide repeats 2): ISO from OMIM; ISO from ClinVar PMID:14574644

Disease: Mononeuropathy of the Median Nerve, Mild
Identifier: DOID:9005946
Synonyms: CARPAL TUNNEL SYNDROME, SUSCEPTIBILITY TO; MNMN
Parent terms: is a mononeuropathy
